regulation of protein stability
Dictyostelium discoideum, Gene Ontology annotations

Any process that affects the structure and integrity of a protein, altering the likelihood of its degradation or aggregation.

Identifier: GO:0031647
Parent terms: is a regulation of biological quality
Child terms with annotated genes: protein stabilization (6)
Aspect: biological process
Evidence codes: IBA biological aspect of ancestor; ISS sequence or structural similarity

Genes annotated directly (1):
- nedd8 (ubiquitin-like protein Nedd8): involved in, ISS

Genes annotated directly: involved in, IBA (13):
DDB_G0268872, DDB_G0270416, DDB_G0271798, DDB_G0274207, DDB_G0274795, DDB_G0274827, DDB_G0275415, DDB_G0284381, DDB_G0292046, ubpA, ubpB, usp12, usp7

Further genes annotated to more specific terms (6):
cdk8, CSN1, DDB_G0291314, hspD, phg1a, sadA
